Gene list: Retrosplenial area, lateral agranular part
Species: Mus musculus (genes given as human orthologs)
Database: Harmonizome dataset Allen Brain Atlas Adult Mouse Brain Tissue Gene Expression Profiles
Set type: tissue
Association: gene-tissue associations by differential expression of gene across tissues
Measurement: gene expression by in situ hybridization

High expression (736):
SH2B2, DNAH10, CAPN13, ZNF175, DACH2, CELA2A, PPP3R1, PPP1R14D, BPIFB2, SUMO2, POLI, SACK1F, HTATIP2, SNCB, RAB6B, ADNP2, POPDC2, TAF2, PRND, VPS13A, INTS14, EID2, PFKM, PIM3, DEPDC1,
SLC39A8, SMPDL3B, ACOT9, CAMP, RAB5B, GADD45B, LAMC2, FHIP1B, PTPN23, R3HDM2, CYP4F2, NFKBIB, LIPG, SOX17, ARMCX3, FGF9, SPAM1, ST6GALNAC2, KIF2C, LYRM1, RFX2, TTC38, YBX3, SLITRK1, LOC100129924,
DOHH, NGRN, DCLRE1A, TG, PSD3, FGF6, TRPA1, MST1R, VTI1A, LDB2, ARHGAP1, CAMK2A, KPNA6, KIFBP, HERC4, UBTD2, SLC28A1, ANGPT4, TMEM151A, DHPS, STXBP5, SF3B1, CLK3, POFUT4, SYT1,
STON2, PACSIN1, FGF5, BMPR1B, SERBP1, ATXN7L3, RANBP9, FLRT1, LDHA, TNKS2, CD7, ELOVL2, SATB2, MMP13, FYB1, ESF1, CNBP, C2orf80, HES5, PI4KA, NHERF4, LDHC, OR2C1, SLC16A7, MECP2,
DENND5B, CFAP251, ZFP36L2, NAF1, RAB11FIP4, GLMN, SORT1, FBXO41, RTF1, TRIT1, SMARCA4, SMYD5, SLC19A3, TRIM50, MADD, NPNT, CHMP4C, L3MBTL4, UQCRQ, NSMCE2, DPP10, JCAD, PER3, PFKP, NAIF1,
NTN4, PKNOX2, ACTG2, SLC10A1, POFUT3, RNF169, MAK16, LMF1, BCOR, LINGO2, CCNT1, ZFP37, BRI3, RNF126, DCTN6, BIRC7, STAT4, PIK3C2G, OPA1, CD2BP2, PPRC1, FOSB, TOE1, SP6, ANKRD12,
SPATA2, KBTBD12, DUSP6, ARHGAP32, IFRD1, POLR2H, TGFBR1, HAGH, ZNF281, VPS4A, ARNT, RAG2, TMEM256, ZNF627, MAP3K9, DMTN, TMEM45B, PIN1, SLC27A5, SCHIP1, HVCN1, ACYP1, LRRC2, INTU, PER1,
ADIPOR1, NSD3, LOC102723903, ZNF334, CDCA3, PTGS2, HAS2, ZER1, ADAP1, SEC11A, LINGO1, ARFRP1, DTWD2, BCL7A, FAM131A, SLC61A1, SMPD1, ARID5B, SYN1, NDUFAF3, MAFF, CREBBP, HPS6, IQCF1, NAT2,
ETF1, COL20A1, ALG9, CTDSPL2, RPL19, LGALSL, NUDT5, CERS1, S100A4, GLT8D2, SLC66A1, BET1L, SEPTIN1, LTB, SEMA6B, SLC4A10, TENT4A, SPECC1L, CDKN1A, FAM135A, FBXL14, EDN2, DKK3, TRA2A, SPOUT1,
BEST1, ADGRL1, EXD2, NFIX, INPP5D, KLHDC9, NME6, CDKL3, SMTNL1, PKN1, RAB3D, CACNG3, BTBD10, CNPPD1, CSTF1, DCLRE1B, EXOSC10, IRS2, CHUK, COL9A2, ARFGEF3, MLPH, DNAJB5, BCL2L14, SOX30,
GIPC2, EGR3, RTL1, NOC4L, SLC46A1, APBA3, ST3GAL5, USP13, TMEM45A, CDADC1, CCR5, COA8, LSR, UGT1A6, CLEC18B, SYT8, JSRP1, CEBPE, SERTAD1, TBR1, MSH5, FAM167B, ZNF260, CUX2, ZNF22,
CARS1, BORCS6, CCR4, PCMTD2, ZNF365, SNTB1, KLHL11, FAM13C, TMEM119, TBC1D30, GALNT9, PRKCE, SLC3A2, SRD5A2, MAP2, PGBDF, ZNF597, PRR16, DHH, ASAP2, KBTBD4, ASAP1, ATOH8, C17orf75, PPAT,
TNRC18, DCAF6, MTERF2, CLPS, AK1, CASP8, FANCB, PPM1H, SAP30BP, TMEM167B, RPTOR, GALNT15, APBB1, FAM228A, NT5C3A, EGR2, MYBL1, TIPARP, GATB, PRKD1, GATAD2B, NOP2, LTK, ACTL9, KCTD13,
ARNT2, RBFOX2, EGR1, CDH19, MAP9, HMGCR, HCFC2, DUSP7, KCNH3, KCNH5, ARMC3, CADM1, TTC13, AP4E1, FAAP24, MAGI2, NIPA2, STEEP1, H2BW2, TRIM54, VGLL1, POLR2D, NBEA, RPTN, DTX4,
FAM76A, LOC101928761, GIT1, GLP2R, IGSF9B, DYDC1, NCOA5, STRN4, NCALD, STARD8, TCF20, FADD, APBA2, ANGPTL1, PRAP1, NDUFAF4, BMERB1, SIM2, SLC10A5, LRRC71, DNAH8, CLCN3, SMARCE1, MTBP, MYRIP,
HNRNPR, HACD2, SYTL2, HOXC8, CCN1, NHEJ1, NDST3, EPOP, RAB40B, BHLHE40, CHRM3, POLDIP2, FHIP1A, TRIAP1, SULF2, DENND3, TECPR2, MYLK3, DTL, PRICKLE2, SIL1, C1R, MATR3, FBXO11, GAL3ST2,
TRPV1, IGFBP4, EVC2, DHRS7B, MTG2, DMXL2, GARIN2, MCL1, GGA1, ZSCAN30, POMGNT1, PCK2, DNAJC28, CCDC90B, DUSP14, RGS4, GRIN2B, RABIF, ATF7IP2, AFDN, OCSTAMP, SYT16, SNAP29, TM9SF1, FMO3,
NEUROG1, IER5, ZC3HAV1, H2BC17, AGPAT1, DCLK1, SUSD4, GAREM2, CYP3A7, PSMC3IP, LRRC61, PDXP, LOC100129520, ITGBL1, NET1, KRT34, GRK6, MAF1, GCK, HOXC12, MAPKBP1, IL23A, DCC, CSRNP3, HKDC1,
CDKL5, SV2B, FKBP1A, NEU3, MEI4, RHOC, SIRT1, MED13L, PTER, ZNF606, ZBTB42, HUS1B, CIMIP4, CFAP90, SLC1A5, DMRT2, ZBTB45, GATD1, CYP11A1, ATP1A1, KCNB1, PRAG1, DCAF12, CSTA, FLAD1,
CHODL, SLC26A4, PDZRN3, SYN2, SPRED1, RCN3, SPATA4, TAS2R13, USP30, DCTN5, CLN6, KCNQ5, BAK1, PDE1A, AGXT, SRARP, NCAPG, MMP1, GNRHR, SLC14A2, MED14, NLRP2, CCDC12, TGM4, MB,
DSG3, RTN4RL2, PIGC, SESN2, TYRP1, ARL13B, MISP, FRMD6, ECT2, CHRNG, ACVR1B, IL18, TNNI2, CASP3, GCDH, SERTAD3, DIRAS2, RALBP1, ANK3, LRRC52, POLG, SGK2, MET, THRB, PPME1,
KIAA0753, OR51T1, GNL3, SCMH1, ISG20, CORT, FXYD4, CLP1, MAN1A2, VAMP5, SCARF1, SLC5A6, CA5A, GMEB2, SLC39A10, HAUS2, PGAM5, SSBP3, GLYR1, KRT80, GNB1L, TENT4B, CHP2, QRFPR, SEPTIN9,
FANCI, GPR87, SUSD5, ZSCAN5B, PHYHIP, SNX14, TNNC1, CLEC5A, DVL2, DCLRE1C, MSR1, MTERF1, HERPUD2, BTBD1, LACTB2, SALL4, TTYH1, HPN, HERC6, DSCC1, OPTC, MEF2D, ETV2, KLK5, PIERCE1,
OPA3, RGMB, ACAP1, WIPF2, IDI1, COQ10B, C11orf68, SLC2A3, WDR83, ZNF322, CDK15, ZBTB16, CYFIP2, CARNMT1, SGSM1, SNX25, SPRY2, TMEM132D, MLIP, HSF2BP, SAFB2, PRKACB, CTNNA2, FMR1, MSRB3,
POP1, LSM1, CFI, NECTIN3, GCA, SELENOK, ICA1, CFTR, STAP1, TRAM1, CPNE8, FANCC, SSTR4, NCF4, PLK2, CNKSR2, PI16, ASGR2, NXPH3, TCF25, CELF2, NOL4, TMEM8B, ARFIP2, IRF2,
CRYGD, TGFBR3, EIF4E, GNAQ, USP27X, TES, TRIM32, TNFRSF13B, SPRN, SMIM24, INSM2, STX5, NUDT17, TIPE1, MMP20, FXYD7, BTBD8, OLFM2, RNF186, CCBE1, ADRA1D, SLC25A46, LIN7B, JPT2, SPTAN1,
ZFC3H1, CCDC80, HSPA2, OR10S1, ZNF287, MMP19, MNT, FOS, PMS2, RB1, SLC17A4, PCDHB12, TMEM200A, ANTXR1, FBXO4, CDKL1, JADE2, MAPK10, NMI, DUOXA2, PAX2, XPNPEP1, CCDC198, SGSM2, MMP2,
CDH12, ING2, ADRA2C, CAD, NTM, PCCB, TMED9, LAS1L, KLHL30, ROCK1, PDGFB, CGGBP1, RUMY1, CDC25B, DYNLL1, PRR3, VOPP1, CADM2, ITK, TRAPPC12, CTRC, OPN1SW, ETV5, ADAM18, CD2AP,
MRPL21, GPR34, PREX1, GIMAP6, DNM2, COX20, EMILIN1, FAM151B, WNT10A, SH3GL2, SEZ6L, RAB32, KLHDC3, MAZ, PSMG2, SPAG5, SPATA25, TRDMT1, SEC31A, ENTREP2, MRGPRX3, BRD9, CYP46A1, CENATAC, CCKBR,
C20orf173, ID2, PIK3R1, SPRYD7, TECTA, RICTOR, RP9, PLEKHO1, TOGARAM1, LYRM2, DIAPH3

Low expression (827):
CATSPERB, CUL7, ABHD5, GHDC, COLEC12, OSGIN1, TMEM205, MED8, KATNA1, CNOT6, VMO1, LRRC8E, SERPIND1, CCL28, EDDM3B, PAG1, TSPAN4, BAZ2B, MDC1, ACADSB, ZNF502, CCDC83, PTGR2, FLII, LIG1,
TMLHE, CDH16, ABCG2, TMEM171, WFDC5, FAM227B, PIGV, FZD4, NR1H4, GLG1, MARVELD2, ARMH4, RFXANK, PNMA3, SLC37A2, OR4C3, RNF151, PANX3, ASCC3, MRPS28, ATG4A, NAA16, LYZL1, ARMC2, AGBL3,
TPP2, ALS2, BTNL2, FBXO43, GPR45, MYLK, HPX, F2R, DYTN, POLD2, METTL18, XRCC3, SLC12A1, OR4C45, DPY19L4, MRNIP, DGKA, CRADD, CLPTM1, COPB2, POU2F1, ABCD4, ARHGAP24, BCAT2, SLC26A2,
MCTP1, FAAP100, MMUT, SLC25A10, ZDHHC11, RAB7A, TMEM53, LEF1, CERS3, NELFE, ERCC4, AKAP14, GPN3, TSLP, TGIF2LX, RNF138, BLTP2, C19orf67, NELL1, NPHS2, PRELP, ADAMTS12, SLC6A13, EFEMP1, SLCO6A1,
ARHGEF16, CLN3, VIT, LGALS8, GAL, SNX20, FIMP1, ERBIN, ODAD2, EN1, CEP112, CEP192, CAV1, RIN2, CRYBG3, SRPRA, BCL2L10, PDK4, LOC100507656, IL6R, PROX2, TAS2R42, FBLN7, COL5A2, MCOLN3,
MRPS5, SIGLEC1, AURKAIP1, MORC4, UNC13D, SLAIN1, EPGN, APOE, UTP6, ACAA2, SNRPD2, ZSCAN22, ITIH5, SPAG1, PCGF1, TMEM176A, TTC12, SEMA3D, FAM90A1, CATSPER3, MFAP5, DLK1, SLC15A3, YTHDF3, CDX2,
OLFML1, MRPL57, KCTD21, BNC1, EEF2, COL11A1, TBX10, HADH, EPB41L4A, PLPP5, HAS1, WDSUB1, FOXA1, H1-8, DHRS7, DAAM1, MARCHF3, C3orf38, MRPL27, CAPZA3, COL4A4, NMU, DNTT, FCGRT, LGSN,
ATP2B3, CXCR4, ALDH16A1, OR1N2, CD19, CCT2, MKRN1, STAB1, SPATS1, TMEM35A, GABPB2, GCKR, DGKQ, CA3, HSPB8, METAP1D, SLC6A12, EFNA4, CFAP298, RPL7L1, SDC2, TNK1, IFT52, CTLA4, COMTD1,
P2RY6, MICOS10, IFNE, ZBTB20, CDH5, IRGM, TBC1D4, WDR43, HMCES, DNAJC1, PNPLA2, TMEM101, NLRC5, DNAH11, BCAR1, SCGB3A2, GSTK1, PDE6H, MMP9, KIF5B, GJA8, NFKBIE, RFTN1, LRCH1, TMC6,
NUP43, UMPS, ALDOC, IRF1, SEC24D, ELOVL5, OXLD1, EID3, MBTD1, PLTP, ZNF618, TMEM225, TNNT2, SLC4A4, SLC5A11, CNIH1, TRABD, DOCK5, CCNA1, ASCL2, ANKRD35, OR51B6, HEATR5B, TMPO, NMB,
GNL3L, SDR9C7, SLC30A7, HARS2, FAM120B, CEP41, PARD3, BCCIP, RRAD, BBS2, POFUT2, POLR3C, MEF2B, POU4F3, DALRD3, SEC31B, CDC14B, RHOQ, STK3, ACOXL, ENPP4, GPR68, ARHGEF10, AMIGO3, CREB3L3,
KARS1, CD3E, OGDH, CLDN17, SERPINA3, BTG4, KCNE4, KCNK13, ARPC2, NPR2, CASKIN2, PDZK1, GORASP1, HINFP, RHOF, NAGA, SEPTIN14, BST1, FOXD3, SGCD, SLC2A10, AIMP2, MAGEB18, GSN, TRAPPC2L,
TGFB2, CYP7A1, GEN1, TPPP3, PDGFRL, MOV10L1, OLFM4, TFAP2E, STEAP4, CPA3, TMX1, FAH, ERAP1, VCL, PRR23A, EIF4EBP3, HAUS8, FKBP14, INO80C, FGL1, CIAO2A, PGLYRP2, DHX40, HSD17B6, ZDHHC13,
CHEK1, FAM227A, INTS3, PTPN18, MIP, GALNT1, KLHL5, SLC5A2, CLHC1, RAP1GAP, CRYGB, P2RX3, MMP28, ADCY5, SCYL1, IRF6, SRBD1, RCL1, FDPS, SERPINB12, NMUR2, TMEM209, CLDN9, NLRP9, F2,
SPACA4, FGB, CCDC78, ELOC, GPR137, KIF12, HIGD1B, CDH23, GNA14, ALDH18A1, POLR3E, MRPS22, PLCH1, VPS72, EHHADH, SLC22A6, LMO1, LAMB2, PCBP3, RGS3, IDNK, DAAM2, EMG1, CD177, EIF4G1,
GFAP, NYNRIN, YIF1A, DNASE2, MPPE1, ING5, CELA1, SARNP, CCDC169-SOHLH2, NDUFB8, DSC3, TMEM97, NIPAL4, DENND5A, NGDN, TTR, MAOB, GSDME, SLC25A18, RPP40, HOXA4, LAMA1, ENPP5, AQP7, CORO1C,
DHFR, EPB42, DDX59, GTF3C5, CHID1, ZUP1, FRMD4A, ATRAID, FJX1, AGPAT2, CAPZA1, EIF4EBP2, PIK3R4, PSMD14, ITGB2, ETAA1, SVOPL, CACUL1, HLA-DQA1, ATAD2, ICAM1, IL13RA2, RGSL1, HCN3, BAMBI,
ZNF598, PIRT, CEP120, TCTA, OR4K5, CDK5RAP3, FAHD1, PFDN2, PTTG1IP, CDK5RAP1, ARPC1B, DBI, P4HA2, TRIM42, INSRR, GLMP, RAD9B, BEND7, PLEK2, DLX3, MICU3, ENTPD2, RCBTB1, GDF5, PIGQ,
VSTM4, C6orf136, STK33, AAAS, ZNF473, HSPA4L, S100B, RUFY4, KANK4, MARCHF2, GLIS2, RAG1, RNF223, ANKRD1, MS4A13, TGFBR2, ANKRD55, SLC6A18, TRAF5, APOOL, NPC2, LRRC69, UNCX, TRIM14, NPBWR1,
TWSG1, ZBBX, TMA16, IL21, ST6GALNAC4, SLC44A2, PCYT1A, GIMAP8, UPK1B, ACSS3, TRAPPC5, RGN, TMEM185B, CCM2, NDUFA6, NDUFS3, TXNDC5, RHBDF2, KCNJ13, PARN, KRT31, RCSD1, SF3A1, ID4, HDAC10,
SSPOP, SNX22, CD180, ELF2, CISD2, COPA, STOM, CYP2J2, SLC6A4, ITGA2B, CDRT4, RHOG, SLC5A3, NDE1, AHCY, COX10, PCSK6, CNN1, DACH1, LILRB3, RAB43, NXPH4, SMIM8, IMPG2, XDH,
KHK, NLE1, KIF13B, PRXL2C, MGARP, PLAU, NFE2, PGM1, TRIB3, CD48, ENPP6, HPD, ZFAND5, PTDSS2, C1QTNF9B, RPS28, USE1, DPH2, HIGD1C, VAT1, DDC, PAICS, REST, CA1, MS4A3,
HOXC4, KCNU1, ZNF641, SLC16A10, MICALL1, SLC8A3, PHETA2, MBD5, NPC1, RYK, TANC1, CDC42EP1, PPCS, LSM14B, TEX35, PISD, PPP6R3, ASB15, VTN, SCAND1, DRAP1, STYXL2, ASB11, SGPP1, MR1,
TEAD2, HS1BP3, SLC38A1, WFDC1, NRROS, APLP2, MIMS1, NUDT16, HSD17B2, DHX29, ADRA2B, TRAF3, HSF2, LDHD, SLC6A9, PDE6D, CD300LB, TIMM22, INPP5F, PPCDC, C11orf97, AXIN1, ENTPD5, TP53INP1, GPR82,
CHST2, TMEM186, TXNDC2, PRELID3B, BRME1, KCNMB1, BBS7, ZPLD1, INPP4B, ZNF518A, CCT4, WDR33, GUCY2F, CLDN5, VSIG2, SACK1H, AXL, MVK, RPGRIP1, CREB3L2, EIF2B4, FXYD1, DDT, MAN2B2, WNT4,
TAS2R60, TIMD4, DHRS7C, RHOD, SAV1, SH3KBP1, PRORP, ISLR, PBLD, ANKRD22, DPF2, CDC25C, IFT70A, PLIN2, QKI, ADAM30, CA13, KLF1, ARHGEF12, LSS, ELF4, CREB5, CRP, TMPRSS12, CABLES2,
HS3ST1, SDAD1, SCML4, PRR5L, BIVM, CCDC137, RFK, GGPS1, C4orf17, SREBF1, GTF3C1, RPL4, CAB39L, THOC3, ZNRD2, E2F6, ATP5PB, SLC13A1, MNS1, TCF7L2, ADD1, SEPTIN4, MEPE, ITGA10, WFDC8,
LKAAEAR1, ITIH1, CFAP418, LRRC8A, TRPC7, MKLN1, ELAVL1, NEB, NRAP, PLSCR4, RBM39, SLC16A4, RPL12, MAPK1IP1L, TARBP2, DCDC2, EFCAB11, PACC1, DLL1, GJB1, PSAPL1, FGFR1, HDAC1, ERCC6L, PSPN,
ITM2A, RPL18A, SERPINB8, PIK3AP1, SEMA6D, ARMC12, MATN1, NECAB2, FAM111A, DPEP3, RASGRP3, MZT2A, DOCK9, NUBPL, PLEKHG2, CCNYL1, MAP2K3, HCRTR2, TMEM125, PUF60, CD9, FGFBP1, CFAP68, NEU4, PAK2,
PBX3, FGF19, NYX, ITPK1, POLR1H, SPTLC1, EHD4, AQR, TAAR5, EPS15L1, CYSRT1, PSMB6, RAD54L, ATP1B2, FXYD3, ITGA11, COL1A2, CCL19, CLCN6, TNS2, COPS7A, PRPF40B, CCDC181, IQSEC3, SPEM1,
NIT2, LOC728392, TBXAS1, TAAR9, PTS, SETD7, SMPX, SLC28A3, CLEC14A, ERBB3, GPC4, RPN2, SLFNL1, SCARB1, BACC1, MIA, CCNH, MATCAP2, CA14, ASPDH, ZDHHC12, CST5, TMEM221, SPMIP9, DCHS1,
ZXDC, SETD5, ACHE, MTX2, GMPS, MPND, ATP2C2, NEK4, ARL2, AHR, CLPX, RIOK1, CARM1, CASKIN1, ACVRL1, USP48, APOM, DIPK1C, TRPC4AP, PRKCH, SMIM14, HDAC3, TMEM248, LARP1, TKTL2,
NDP, S100A16, CYP26A1, CHD6, FHAD1, MAB21L2, ALG2, MITF, ITGB4, ARMH3, PPP2R5B, AQP4, IFNGR1, FAM162A, ERMAP, DYNC1I1, SMTN, SLC67A1, ETFB, FOXI1, CFAP161, NFASC, EMC9, MED29, PHLDA1,
PLLP, DNAJA4
